Organism: Caenorhabditis elegans
Source: WormBase phenotype annotations

Genes whose perturbation gives this phenotype (4):
- apa-2 (AP-2 complex subunit alpha): (allele) WBPaper00042286
- dbl-1 (Protein dbl-1): (allele) WBPaper00031872
- syd-2 (Liprin-alpha): (allele) WBPaper00038253
- unc-43 (Calcium/calmodulin-dependent protein kinase II association-domain domain-containing protein;Calcium/calmodulin-dependent protein kinase type II): (allele) WBPaper00031872

Phenotype: endogenous synaptic amplitude variant
The amplitude (magnitude) of currents elicited by fusion of a single endogenous vesicle of transmitter in the absence of presynaptic action potentials is altered compared to control. Changes in amplitude are often interpreted as alterations of postsynaptic responsiveness to the transmitter.
Identifier: WBPhenotype:0001320
Parent terms: is a endogenous synaptic events variant
